# histone H2B acetyltransferase activity (GO:0044013)

Organism: Mus musculus
Source: miEAA, GO Annotations indirect mature

microRNAs (18):
mmu-miR-466m-3p, mmu-miR-466o-3p, mmu-miR-17-5p, mmu-miR-19b-3p, mmu-miR-410-3p, mmu-miR-466f-3p, mmu-miR-425-5p, mmu-miR-26a-5p, mmu-miR-20a-5p, mmu-miR-344e-3p, mmu-miR-344d-3p, mmu-miR-451a, mmu-miR-301b-3p, mmu-miR-132-3p, mmu-miR-758-3p, mmu-miR-1b-5p, mmu-miR-590-3p, mmu-miR-377-3p
